# microtubule bundle formation (GO:0001578)

Organism: Drosophila melanogaster
Source: FlyEnrichr library GO Biological Process 2018
Set type: genes annotated to a Gene Ontology biological process

Genes (21):
Zmynd10 pav Whamy l(2)41Ab foxo wash ringer ncd bchs Cby tilB Rsph1 mei-38 Mks1 WASp TTLL3B IKKepsilon shot Rsph9 Klp61F dila
